regulation of tube size
Homo sapiens, miEAA, miRPathDB GO Biological process mature

microRNAs (14):
hsa-miR-125b-1-3p, hsa-miR-126-3p, hsa-miR-133a-5p, hsa-miR-133b, hsa-miR-135a-5p, hsa-miR-138-5p, hsa-miR-144-5p, hsa-miR-146a-5p, hsa-miR-199a-5p, hsa-miR-200a-5p, hsa-miR-200b-5p, hsa-miR-219a-5p, hsa-miR-29b-3p, hsa-miR-490-5p
